MP_ABNORMAL_PROSTATE_GLAND_SIZE
Mus musculus, MSigDB 2026.2.Mm, Mammalian Phenotype Ontology

anomaly in the average size of the gland in males that secretes part of the seminiferous fluid

Exact source: MP:0004959

Members (37):
Ahr, Akap12, Ar, Atl3, Cdkn1a, Cdkn1b, Cyp19a1, Dync1li1, Eaf2, Egr1, Elac2, Fgfr2, Ghr, Hsd17b3, Kiss1r, Lhb, Lhcgr, Lhx3, Ncoa1, Nog, Pgbd1, Plag1, Prl, Prlr, Psap,
Rln1, Scrib, Srd5a2, Star, Thbs2, Tmprss11a, Trim9, Ube3a, Ulk3, Upk1a, Usp11, Wdr77
